Gene list: Insulin-like growth factor (IGF) activity regulation by insulin-like growth factor binding proteins (IGFBPs)
Species: Homo sapiens
Database: Enrichr library BioPlanet 2019
Set type: genes taking part in a curated pathway
Resource: https://tripod.nih.gov/bioplanet/

Genes (17):
CTSG, F2, IGF1, IGF2, IGFALS, IGFBP1, IGFBP2, IGFBP3, IGFBP4, IGFBP5, IGFBP6, KLK3, MMP1, MMP2, PAPPA, PAPPA2, PLG
